# positive regulation of steroid metabolic process

Organism: Rattus norvegicus
Source: Gene Ontology annotations
Aspect: biological process
Evidence codes: ISO sequence orthology

Any process that activates or increases the frequency, rate or extent of the chemical reactions and pathways involving steroids.

Genes annotated directly (1):
- Scp2 (sterol carrier protein 2): involved in, ISO

Further genes annotated to more specific terms (45):
- Star (steroidogenic acute regulatory protein)
- Igf1r (insulin-like growth factor 1 receptor)
- Srebf1 (sterol regulatory element binding transcription factor 1)
- Fgf1 (fibroblast growth factor 1)
- Mir96 (microRNA 96)
- Cyp7a1 (cytochrome P450 family 7 subfamily A member 1)
- Igf2 (insulin-like growth factor 2)
- Cyp17a1 (cytochrome P450, family 17, subfamily a, polypeptide 1)
- Igf1 (insulin-like growth factor 1)
- Pomc (proopiomelanocortin)
- Wnt4 (Wnt family member 4)
- Gnai1 (G protein subunit alpha i1)
- Apoe (apolipoprotein E)
- Por (cytochrome p450 oxidoreductase)
- Bmp6 (bone morphogenetic protein 6)
- Stard4 (StAR-related lipid transfer domain containing 4)
- Agtr1a (angiotensin II receptor, type 1a)
- Cga (glycoprotein hormones, alpha polypeptide)
- Mir182 (microRNA 182)
- Nr5a2 (nuclear receptor subfamily 5, group A, member 2)
- Nr1d1 (nuclear receptor subfamily 1, group D, member 1)
- Prkaca (protein kinase cAMP-activated catalytic subunit alpha)
- Dab2 (DAB adaptor protein 2)
- Ces1d (carboxylesterase 1D)
- Mapk1 (mitogen activated protein kinase 1)
- Srebf2 (sterol regulatory element binding transcription factor 2)
- Mbtps2 (membrane-bound transcription factor peptidase, site 2)
- Sec14l2 (SEC14-like lipid binding 2)
- Mc2r (melanocortin 2 receptor)
- Fdps (farnesyl diphosphate synthase)
- Npy1r (neuropeptide Y receptor Y1)
- Ifng (interferon gamma)
- Qki (QKI, KH domain containing RNA binding)
- Gh1 (growth hormone 1)
- Fshb (follicle stimulating hormone subunit beta)
- Paqr3 (progestin and adipoQ receptor family member 3)
- Il1a (interleukin 1 alpha)
- Abcg1 (ATP binding cassette subfamily G member 1)
- Agt (angiotensinogen)
- Apoa1 (apolipoprotein A1)
- Tnf (tumor necrosis factor)
- Scap (SREBF chaperone)
- Ppargc1a (PPARG coactivator 1 alpha)
- Adora2b (adenosine A2B receptor)
- Abcg4 (ATP binding cassette subfamily G member 4)

Identifier: GO:0045940
Synonyms: positive regulation of steroid metabolism; up regulation of steroid metabolic process; up-regulation of steroid metabolic process; upregulation of steroid metabolic process
Parent terms: is a regulation of steroid metabolic process; is a positive regulation of lipid metabolic process
Regulates: positively regulates steroid metabolic process
Child terms with annotated genes: positive regulation of steroid biosynthetic process (41); positive regulation of cholesterol metabolic process (25)
